fatty
Homo sapiens, Harmonizome dataset GeneRIF Biological Term Annotations

Set type: biological term
Association: gene-biological term associations from literature-supported statements describing functions of genes
Measurement: association by literature curation

Genes (479):
ABCA1, ABCD1, ABCD3, ABCG1, ABHD5, ACAA2, ACACA, ACACB, ACAD9, ACADL, ACLY, ACOT11, ACOX3, ACSF3, ACSL1, ACSL3, ACSL4, ACSL5, ACSL6, ADIPOQ, ADIPOR1, ADIPOR2, ADORA1, ADRA2B, ADRB2,
AFP, AGER, AGL, AGPS, AGRP, AGT, AGTR1, AHSG, AKR1B1, AKR1B10, AKT1, ALB, ALDH3A2, ALOX15, ALOX5, ALOXE3, ALPG, AMACR, ANGPTL3, ANGPTL4, ANXA2, APLN, APOA1, APOA5, APOB,
APOC1, APOC3, APOD, APOE, APOM, APOO, APP, APPL1, APPL2, ARMS2, ARV1, ATF4, ATR, AZGP1, BAAT, BAMBI, BCL2, BDNF, BGLAP, BIRC5, BMPR2, BNIP3, BRCA1, C3, CAPN10,
CASP9, CAT, CAV1, CAV3, CCK, CCL2, CCN2, CD14, CD163, CD1D, CD36, CD40LG, CD44, CDKN2B-AS1, CEACAM1, CEBPB, CFH, CFTR, CHUK, CLEC4E, CLOCK, CLU, CNR1, CNR2, COP1,
CP, CPT1A, CPT1B, CPT1C, CPT2, CROT, CRP, CSF3, CWF19L1, CXCR4, CYBA, CYBB, CYP1B1, CYP2E1, CYP2U1, CYP4F3, CYP4V2, DAGLA, DBI, DDIT3, DEFA1, DEFB4A, DGAT1, DGCR8, DICER1,
DKK1, DPP4, DROSHA, ECI1, ECI2, EGF, EGFR, EIF2AK2, EIF2AK3, EIF2S1, ELOVL4, ELOVL6, ELOVL7, ENHO, ENO1, ENPP1, EPAS1, ERBB2, ERLIN1, ERLIN2, ESRRA, EZH2, F2, F3, FA2H,
FAAH, FAAH2, FABP1, FABP2, FABP3, FABP4, FABP5, FABP7, FADS1, FADS2, FADS3, FAF1, FAF2, FAM3B, FAR1, FAR2, FAS, FASLG, FASN, FFAR1, FFAR2, FFAR3, FFAR4, FGF19, FGF21,
FGL1, FLT1, FOXA1, FOXO3, FTO, GAP43, GBA1, GC, GCG, GCKR, GCLC, GGT1, GH1, GHRL, GIP, GM2AP1, GOLM1, GOT2, GPC4, GPR119, GPR132, GPR31, GPR34, GPR84, GPT,
GPT2, GPX7, GRN, GSTM1, GSTP1, GSTT1, H6PD, HACD1, HADHA, HBB, HBG1, HCAR1, HCAR2, HCAR3, HFE, HIF1A, HK2, HMGCS2, HMOX1, HNF4A, HNF4G, HPSE, HSD11B1, HSD17B12, HSD17B13,
HSP90B1, HSPB1, ICAM1, IDE, IDH1, IFNG, IFNL3, IGF1, IGFBP3, IKZF1, IL10, IL13RA2, IL18, IL1A, IL1B, IL1RN, IL6, INS, INSIG1, IRF1, IRS2, ITGAM, JUN, KLF1, KLF6,
KRT18, KSR2, LCN2, LCP1, LDLR, LECT2, LEP, LEPR, LIPC, LIPE, LIPG, LMNA, LPCAT3, LPIN2, LPL, LRPPRC, LTA4H, LUM, LY96, MAPK1, MAPK14, MAPK9, MARCHF6, MAT1A, MB,
MECR, MERTK, MET, MGAT1, MGLL, MIF, MIR107, MIR10B, MIR126, MIR15B, MIR21, MIR33A, MIR96, MKI67, MLXIPL, MLYCD, MME, MMP9, MPO, MT-ND3, MTHFR, MTTP, MUC1, MYC, MYD88,
MYOT, NAAA, NADK2, NAMPT, NCAN, NCOA3, NEWENTRY, NFKB1, NFYC, NLRP3, NOD2, NOS3, NOTCH1, NPC1, NPC1L1, NPPB, NPY, NR1H2, NR1H3, NR1H4, NR1I2, NR4A2, NRG4, NT5E, NUCB2,
OBP2A, OGG1, PARD6A, PARK7, PCK1, PCSK9, PDHA1, PDK1, PDK4, PEMT, PEPD, PHYH, PIK3CG, PINK1, PKM, PLA2G10, PLA2G2A, PLA2G4A, PLAA, PLAUR, PLG, PLIN1, PLIN2, PLIN3, PNPLA2,
PNPLA3, PNPLA4, PON1, PPARA, PPARD, PPARG, PPARGC1A, PPARGC1B, PPP2CA, PPT1, PRKAA1, PRKAA2, PRKAB1, PRKCA, PRKCD, PRKCE, PRKDC, PRKN, PRLR, PRMT3, PTEN, PTGR1, PTGS1, PTGS2, PTH1R,
PTPN11, PYY, RARRES2, RBP4, RETN, RGN, RHOA, RXRA, RXRB, S100A7, S100A9, S100G, SAA1, SAA2, SCAP, SCARB1, SCD, SCN5A, SCNN1B, SCNN1G, SCP2, SDC1, SERPINA1, SERPINA12, SERPINB4,
SERPINE1, SERPINF1, SESN3, SET, SHBG, SHC1, SHH, SIRT1, SIRT3, SIRT4, SIRT6, SIRT7, SKP2, SLC16A1, SLC22A13, SLC25A10, SLC25A13, SLC25A20, SLC25A4, SLC27A1, SLC27A2, SLC27A4, SLC2A1, SLC2A4, SLC5A8,
SMARCA4, SMPD1, SNCA, SNCB, SOCS3, SOD1, SOD2, SPINK9, SPP1, SQLE, SREBF1, SREBF2, STAR, STARD10, STAT3, STAT5A, SULT2A1, SUV39H1, TACR1, TAFAZZIN, TCF7L2, TECR, TGFB1, TGM2, TLR1,
TLR2, TLR4, TLR6, TM6SF2, TMPRSS6, TNF, TNFRSF10B, TNFRSF11B, TNFRSF1A, TNFSF10, TNNI3, TNNT1, TNNT2, TP53, TRPC1, TRPC5, TRPV6, UCP1, UCP2, UCP3, UGT1A1, USP2, VCAM1, VCL, VEGFA,
XBP1, YY1, ZNF148, ZNF267
